Boomerang dysplasia
Homo sapiens, Alliance of Genome Resources disease annotations

An osteochondrodysplasia that is characterized by severe dwarfism, dislocated joints, club feet, distinctive facies and dysplastic tubular bones with boomerang-like bowing, has material basis in heterozygous mutation in the FLNB gene on chromosome 3p14.

Identifier: DOID:0050680
Synonyms: boomerang-like skeletal dysplasia; dwarfism with short, bowed, rigid limbs and characteristic facies; Piepkorn dysplasia
Parent terms: is a osteochondrodysplasia; is a Facies; is a Dwarfism
Evidence codes: IAGP association of genotype and phenotype

Associated genes (1):
- FLNB (filamin B): implicated, IAGP
